Organism: Canis lupus familiaris
Source: Gene Ontology annotations
Aspect: molecular function
Evidence codes: IBA biological aspect of ancestor; IEA electronic annotation

Genes annotated directly (3):
- PARP1 (poly(ADP-ribose) polymerase 1): enables, IBA; IEA
- PARP16 (poly(ADP-ribose) polymerase family member 16): enables, IEA
- PARP3 (poly(ADP-ribose) polymerase family member 3): enables, IBA; IEA

GO term: NAD+-protein-glutamate ADP-ribosyltransferase activity
Catalysis of the reaction: L-glutamyl-[protein] + NAD+ = 5-O-(ADP-D-ribosyl)-L-glutamyl-[protein] + nicotinamide.
Identifier: GO:0140807
Parent terms: is a NAD+-protein mono-ADP-ribosyltransferase activity
